Organism: Homo sapiens
Source: KEA3, Cheng.KSIN library
Content: kinase-substrate interactions compiled by Cheng and colleagues

Substrates (167):
ABI1, AKT3, ALOX5, APBB1, AR, ARHGEF2, ARRB1, ASAP3, ATF2, BCL2, BCL2L11, BCL6, BMF, BRAF, CAD, CAPN2, CASP9, CCNB1, CDCA5, CDK2, CDKN1A, CDKN1B, CEBPA, CEBPB, CENPE,
CEP55, CIC, CIITA, CLK3, CSNK1G2, CSNK2A1, CSRP3, CTTN, DAPK1, DAZAP1, DLG2, DUSP1, DUSP16, DUSP5, DUSP6, EGFR, EIF2AK2, EIF2S1, EIF4EBP1, ELK1, EP300, ERF, ESPL1, ESR1, ETS1,
EWSR1, EXOC7, FOS, FOXO3, GAB1, GAB2, GADD45A, GATA6, GORASP2, GRB10, GSK3B, GTF2I, HIF1A, HLCS, IER3, IL16, IRS1, JADE1, L1CAM, LCK, LIFR, LYL1, MAFA, MAPKAPK2, MAPT,
MBP, MCL1, MCTS1, MDM2, MDM4, MED1, MED28, MITF, MKNK1, MRTFA, MTA1, MYC, MYLK, NCF1, NCF2, NCOA1, NCOA2, NCOA6, NDEL1, NEFL, NFATC4, NOX5, NOXA1, NR4A1, NUP133,
NUP153, NUP214, NUP50, OTUD7B, PAK1, PARP1, PDE4B, PDE4C, PDE4D, PDX1, PGR, PITPNM1, PLA2G4A, PLCB1, PML, POLR2A, POU5F1, PPARG, PPP1R13L, PRDX6, PRKAR1A, PTPN7, PXN, RAD23B, RAD51,
RELA, RGS19, RNH1, RORA, RPS3, RPS6KB1, RPTOR, RUNX1, RXRA, SH2B1, SLC9A1, SMAD1, SMAD2, SMAD3, SMC3, SORBS3, SOS1, SOX10, SP1, SP3, SPHK1, SPHK2, SREBF1, SREBF2, SRXN1,
STAT5A, STIM1, TCF3, TH, THRB, TOB1, TOP2A, TP53, TPPP, TSC2, TSC22D3, TTK, TWIST1, UBE2A, UBTF, WASF2, ZBED1

Kinase: MAPK1 (mitogen-activated protein kinase 1)
